Organism: Homo sapiens
Source: Blood transcription modules (Li and others, 2014)

Genes (16):
JUNB, BCL3, ADAM8, NAA15, MED1, RARA, ID1, NFKB2, LIF, IL1A, KLF13, KLF6, NR4A2, EGR2, BTG2, CD83

Module: leukocyte differentiation (M160)
